microRNA set: Sp3
Species: Mus musculus
Database: miEAA, miRTarBase mature

microRNAs (2):
- mmu-miR-129-5p
- mmu-miR-1897-5p
